D-sorbitol catabolic process
Caenorhabditis elegans, Gene Ontology annotations

The chemical reactions and pathways resulting in the breakdown of sorbitol (D-glucitol), one of the ten stereoisomeric hexitols. It can be derived from glucose by reduction of the aldehyde group.

Identifier: GO:0006062
Synonyms: sorbitol breakdown; sorbitol catabolism; sorbitol degradation
Parent terms: is a D-sorbitol metabolic process; is a hexitol catabolic process
Aspect: biological process
Evidence codes: IBA biological aspect of ancestor

Genes annotated directly (2):
- R04B5.6 (Sorbitol dehydrogenase): involved in, IBA
- R04B5.5 (Sorbitol dehydrogenase): involved in, IBA
